protein ubiquitination
Mus musculus, miEAA, miRPathDB GO Biological process mature

microRNAs (9):
mmu-miR-135a-5p mmu-miR-582-5p mmu-miR-206-3p mmu-miR-222-3p mmu-miR-23b-3p mmu-miR-135b-5p mmu-miR-1960 mmu-miR-532-5p mmu-miR-682
